Organism: Xenopus tropicalis
Source: Gene Ontology annotations
Aspect: cellular component
Evidence codes: IEA electronic annotation; ISS sequence or structural similarity

Genes annotated directly (2):
- rasef (RAS and EF-hand domain containing): located in, ISS
- tpcn1 (two pore segment channel 1): located in, IEA

Further genes annotated to more specific terms (1):
abcb6

GO term: endolysosome
An transient hybrid organelle formed by fusion of a late endosome with a lysosome, and in which active degradation takes place.
Identifier: GO:0036019
Parent terms: is a lysosome; is a endosome
Child terms with annotated genes: endolysosome membrane (1)
